EXO5 (Homo sapiens): relations recorded in curated interaction databases

EXO5 interacts with HNF4A (BIND) [PMID 14988562]; RPA1 (BioGRID) [PMID 23095756].